Relations of Homo sapiens ZP3 in MSigDB transcription factor motif sets, through Pathway Commons

ZP3 has its expression controlled by AR; HSF1; NR3C1; PGR.